Compound: IOX1
Species: Homo sapiens
Database: DGIdb

Targets (4):
- EGLN1 (egl-9 family hypoxia inducible factor 1): inhibitor; GuideToPharmacology
- KDM4C (lysine demethylase 4C): inhibitor; GuideToPharmacology
- KDM6B (lysine demethylase 6B): inhibitor; GuideToPharmacology
- KDM3A (lysine demethylase 3A): inhibitor; GuideToPharmacology
